Disease: atrial standstill 2
Species: Homo sapiens
Database: Alliance of Genome Resources disease annotations
Description: A heart conduction disease that is characterized by a transient or permanent absence of electrical and mechanical atrial activity and has material basis in homozygous mutation in the NPPA gene on chromosome 1p36.
Identifier: DOID:0080663
Synonyms: ATRST2
Parent terms: is a autosomal recessive disease; is a heart conduction disease; is a Atrial Dilation and Standstill
Evidence codes: IAGP association of genotype and phenotype

Associated genes (1):
- NPPA (natriuretic peptide A): implicated, IAGP
